SIN3B (SIN3 transcription regulator family member B) (part 2 of 3)
Homo sapiens, GTRD 20.06

Method: at least one ChIP-seq meta-cluster of the factor in the promoter, -1000 to +100 bp from the transcription start site

Bound genes, continued:
LPGAT1-AS1 IFT172 ENSG00000196826 AL021878.2 POMP YME1L1 RRAGC-DT NDUFA9 SIRT7 TRAF4 CPSF4 ZNF3 LIFR-AS1 MIR5091 PLPP5 CCS ZSCAN16-AS1 ENSG00000244036 SEMA4C HCG25 UBE2Q2 AP2S1 TEX2 ENSG00000275294 RIOK3
CLCN6 FAM24B TF MEX3A CSTPP1 ANKRD13C-DT ANAPC5 PER3 FANCI HCFC1R1 KIAA0513 BNIP3 YY1 NHSL3 HSP90AB1 VSNL1 CKS1B DNAJC13 C9orf163 CNBD2 SZRD1 STUB1-DT PPP1R2 NDUFC1 WDFY1
ZNF266 SDHB ATP1B1 DCTN6 PSTK EZH2 AC114956.3 CIAO2B EEF1AKMT2 DOCK7-DT NSUN5 SP3 CPEB2 CAPG AC139530.1 GALNT11 FAM204A TPRKB AC133550.3 IRX3 LINC02166 HSBP1 PHF21A RASSF7 HEATR5A
SNX19 SDHA PIP5KL1 VPS35 H4C5 INTS6-AS1 RHBDF2 SLC38A2-AS1 RAB11FIP1 KRTCAP2 FABP3 ELOVL1 TIMM9 LTA4H ARID1B GCC1 YARS1 MAP1LC3B LRRC59 LMAN2L PRR4 RALBP1 ANKRD17 RNF214 MRPL40
TEX9 ZNF431 CSNK1G1 TERF1 H2BC21 DOHH HUWE1 F8 EFHC1 IDH3B RFC5 CUL4A TRIM39 IBA57-DT SOD2 NPW BUD23 ENSG00000216775 URM1 CDHR2 RNGTT CUEDC1 MIR3661 GUK1 CHMP2A
ENSG00000283577 CSGALNACT2 GINS3 C8orf44 PFKP DSCC1 ENSG00000272752 SCARNA13 ENSG00000260924 RBM17 ENSG00000271784 ELP3 RNASEH1-DT TBC1D22A WIPI2 RAD51AP1 FAM227B ATE1 ATXN10 SNHG10 RABL2A SLC9A1 IQSEC1 ABAT SH3YL1
MECP2 NDUFB5 TTC32 DRC4 RAB21 CARMIL2 SNU13 HNRNPUL1 TCTN3 UPP2 MRPS33 SAFB2 PIH1D2 ZCCHC4 SNRK VRK3 NCBP2 FAM86C2P ENSG00000227543 PXT1 ATRAID CSPP1 PFAS TST AHI1
COMMD2 NEK2 AC005288.1 SFXN1 ZNF490 H3-3B DNASE1 PRDX6 MARS1 METTL17 COPS5 TRIB3 ZNF106 ENSG00000266441 AP000547.3 ELL SLC25A26 EPG5 ENSG00000120709 KIDINS220 BRMS1 HDIP1 ENSG00000249494 RAB11A AGBL3
RASGRP1 VWDE MIR4458HG SEC13 NKAP ZNF606 NDOR1 SPDL1 HMG20B HMX2 GBF1 TYW5 POLR3F CDK2AP2 NDUFS6 FIGN RCC1L CDADC1 LUC7L TET3 MLEC YAP1-DT TTYH2 ENSG00000176124 GTF2E2
TUBB2A FLOT1 TAS2R2 P3H1 SNAPC5 RNASEH2A ENSG00000225205 GAN ENSG00000238290 AC011815.1 CCNC NOP53 BCL6 BLM OTUD6B NAA40 SKIL SYNJ2BP-COX16 FBXO21 ENSG00000231584 ENSG00000225850 GZF1 RAD23B MAF1 SERTAD3
MYC VAMP2 PKIG KATNA1 ENSG00000263627 TPRA1 ENSG00000259687 SNAP47 COG4 COMMD3 MRPS11 RPL9 CWC27 HMOX2 PIGG REEP4 LEMD2 SNORD50B ENSG00000228432 PIGS ERCC4 CALR RBM19 WDR6 CENPQ
RSF1 PFDN6 HSD17B6 FAM86DP ZNF688 EXD3 CARHSP1 PRADC1 RO60 CYB561D2 KYAT1 CCZ1B MATR3 TPGS1 RNF216 AC091965.1 PEX11G NARS1 AASDH GLYR1 MCPH1 AC021016.3 SSU72 HPS4 RXRB
KRIT1 IZUMO4 SCYL2 SYN1 CHUK ENSG00000272192 EMC9 CTC1 KPNA6 PPP3R1 MELK CRIM1 PTGES3L ENSG00000272438 IMPDH2 NSA2 RTTN ACD TANGO2 AC026202.3 BBOF1 SENP2 BCR VARS2 FMNL1
ENSG00000260430 ZXDC DDX18 XRCC6 SFSWAP RNF24 CHP1 PRKRIP1 HNRNPA0 EXT2 CHAC2 ENSG00000252211 PRKDC RPL14 ILKAP RPS9 HIF1A-AS3 ENSG00000272888 PELP1 ZFP62 KIAA1958 HEXIM2 GHITM TCERG1 ZNF580
FBLN2 ATF1 UTP20 WDR45B RPS29 BABAM2 ORC1 OAZ1 DOCK9 BARHL1 PRPF31 SNORD26 RFC3 ARMH4 SAP18 PRAME-AS TAF8 AC022007.1 YIPF5 RTEL1-TNFRSF6B SMIM19 RICTOR CFAP20 CPSF7 NELFB
BAIAP2L1 IPMK FRS3 ENSG00000267905 OTUB1 FBXO15 CREB1 LRRC49 MBNL2 POLN FAN1 LYPLA2 ENSG00000279539 RBM15 RPL29 CITED4 OPN3 PSKH1 PPP2R3B AP5M1 ALDH1B1 ENSG00000279212 INTS1 AL138966.2 MGC16275
DHFR MAGI3 TMED5 UBE2F FBF1 FNDC3A RPL7 EIF2D SNORD43 NCK1 SLC9B1 RNF126 SETD3 TKT KIAA1143 REXO4 ENSG00000259784 KNOP1 RASSF1-AS1 MITD1 CCZ1 CYB5B DDX6 ZNF768 ZCCHC9
THUMPD3 RAD1 AL356019.1 ENSG00000279048 ENSG00000269107 LOC101927687 LMF2 BBS1 COQ9 MFSD2B TMEM161B-DT PPM1H KLC2 MED27 CCDC86 HERC6 ENSG00000261071 ENSG00000258101 HACL1 COPS3 SNIP1 SNHG7 PPP2CA PCCB ZBTB14
PHF10 PDRG1 QSOX2 KCP IGHMBP2 ATP5PO ENSG00000227492 MFAP3 ZNF503 COPG1 FBXL13 PKN2 SASS6 SPATA7 UROD POLQ PEX3 SPATA13 ZBTB37 NSUN2 NR1H2 ARHGAP22 ABCF1 ENSG00000272195 UMPS
PPT2 POLR3K FBXO46 UMAD1 TMEM167A SNAP29 RNA5SP283 ZNF549 ZFAS1 RBPJ SREBF1 SDE2 PDE7A ZNF486 ARHGEF1 ZNF92 NDRG1 CD101-AS1 RAG1 REEP6 TSPYL2 ENSG00000228782 ZBTB4 ANKRD13C ATF5
ATP13A4 SNORA48 ATP5F1B ENSG00000265257 ESCO2 TM9SF1 CITED2 PNO1 TENT4B CCT6P3 ZNF587B BOLA3-DT MIR548AW BTAF1 ENSG00000274922 UTP23 XPNPEP3 MRPL16 ZNF398 AC073314.1 RPSA DYNC1LI1 ZNF594-DT ZNF839 AMN1-AS1
PPT1 PGBD5 OSTC PPIG VWA8-AS1 CCDC167 SPRED2 ITPA RNF141 NDUFA12 ENSG00000260101 ANKRD12 PDE8A RFXANK CPEB3 MYL5 POLL NUDT18 ENSG00000243024 ENSG00000268790 IL4I1 DGUOK TFAM MIR2113HG ITGB3BP
LMTK2 YES1 INO80 GGCX KBTBD6 ANKFY1 ENSG00000227775 UBN2 TLK2 TRMT1 CEP57L1 MND1 PIP5K1C ZRANB3 AL034548.1 AC010327.5 MANBAL TAF12 HES4 NDUFB10 CDS2 TMEM50B MALT1 SNORA13 RRAS2
MAPDA MCM3AP MSTO1 FHL1P1 AP001432.1 PUM1 SLC4A1AP NME3 CCDC59 ENSG00000279613 GLOD4 ENSG00000255139 GRIK4 GMNN MCM8 MTTP SGK1 TRABD-AS1 NDUFA6 ENSG00000263620 DOLPP1 METAP1D ENSG00000163156 NEDD8-MDP1 AL353708.1
CHST12 PPP5C ENSG00000257052 STMN3 COA5 TUBD1 RABGGTB MRPS21 CRTC3-AS1 ATP5PD SUZ12 TARDBP MAP3K20 ENSG00000272710 H1-2 TFDP1 RNF25 ENSG00000280717 JADE1 PARP3 SPIN1 NUDT2 LNCTAM34A AL391262.1 SLC49A4
ENSG00000215790 AC016027.1 NPHP4 ATG14 IER5 GLB1L BX255925.1 LINC01775 AURKAIP1 COG2 NACC1 SLC25A3 STEAP1 ENSG00000272916 MCRS1 ARPC3 NDEL1 MRPL48 SRSF7 EIF4G1 TIMM22 TYW1 AK6 HYOU1 MIR4519
PTCD2 H2AC20 AC068473.5 METAP2 ZNF519 STK40 ENSG00000228393 NBAS AIFM2 ENSG00000203321 GFOD3P TOM1 ANAPC10 ACSS2 MTX3 GLRA3 RPP40 MIF4GD LENG1 DLGAP1-AS6 NUDC ENSG00000259984 ENSG00000283403 CHD1L CNOT7
PIGZ KPNB1 FBXL19 ZNF622 SLC75A1 NDST2 MIR4453HG PUF60 PFDN5 RNF220 UBXN4 JMJD6 CCDC88A MTBP AL008718.2 DPP3 UBXN11 SH3GL3 STX1A YOD1 RNVU1-14 CCDC28A VTI1A SKA1 IPO4
SKAP2 ZNF426 ACYP1 CKMT2-AS1 SDF2L1 SF3B6 LARP1B MAN2A2 ZNF397 GTF2A1-AS1 PPP1R3D CHKA LINC02482 VPS29 RANBP6 CBX3P2 C19orf48P CA8 NAP1L4 PTTG1IP NUDT5 HSPA9 GLT8D1 NDUFS4 NENF
NFATC3 ESS2 DEGS1 BDNF-AS STAG1 TRMT61B SCAMP5 KDM8 CCDC90B TMEM121 MFSD1 NUP214 ENSG00000236200 GRWD1 SRP72 SOX12 ACAP2 ICA1L RAC3 AC005696.1 MTMR9 ENSG00000272556 MAP3K9 ISCA1 ZNF892
ENSG00000229766 UGT2B4 SENP5 AMD1 CDC14B ENSG00000247199 DCK ATP6V0C CFAP210 GCSH HNRNPAB HTR5A AGBL5-AS1 KCTD16 UBE2L3 N4BP1 WDR70 ZNF790 TRPC1 EFTUD2 SNORA26 MYCBP WDR83OS PMF1 SPAG4
EIF4H DDX23 MMS22L MINK1 TOMM22 GUSBP1 EEF2K ENSG00000158169 ENSG00000272645 TTC12 ATP1B3 CDR2 ZNF48 ASAP2 SLC45A4 BX284668.6 ANKRD54 ENSG00000257155 ENSG00000272172 BCAS3 MRPL27 RIPK1 SPRING1 IRF2BP1 ITGA7
CCDC12 MIR4466 MYL6B TGOLN2 MEMO1 PAQR3 ZC3HC1 ENSG00000262099 SKIDA1 GNL3 LINC01409 TAF1C ANKRD36B ARID3B TBCC TEN1-CDK3 STX18-AS1 GPHRA TRAPPC3 SP100 CTDP1 TPMT NCOA3 GLTP AP3S1
CHD2 RUVBL1 AC012615.4 CIAO1 LOC124904890 MAGT1 ZNF44 TRPM7 AP000894.4 MNAT1 URGCP BLOC1S3 MIIP ENSG00000269054 NRSN2-AS1 UQCC5 PFDN1 HNRNPH1 SBDS HLA-DMA AC004895.1 RPL30 TBK1 SUV39H1 FAM135A
ENSG00000237193 C12orf43 ENSG00000230899 PPTC7 KBTBD4 VCL ITGB5 ELP1 GPATCH3 MARK4 ENSG00000279114 BICDL1 NCR3LG1 TRAPPC13 ATG12 MIB2 SNORD55 ACTN4 AIMP1 ENSG00000181222 BAG5 DDX39A ENSG00000242198 DCAF5 ENSG00000283201
IFT88 ABITRAM MSRB1 ABCB9 TIGD6 HNRNPUL2 RPL7A ACAD9 SEPTIN7P9 CCDC28A-AS1 EIF3H ENTR1 UVSSA SLC3A2 TMEM201 CHTF8 MERTK CHMP3 EML3 ABHD12 ENSG00000281348 PRAME APOA2 LIMD1 GET3
SYS1 ENSG00000259943 ENSG00000229539 CDIP1 ENSG00000270419 ZNF181 CCDC97 ARFIP1 TIGD4 HNF1A MIR4515 NFKBIZ SLC22A23 ENSG00000224897 QKI NDE1 DDX46 ENSG00000260213 ICE2 IFFO1 PEX1 FN1 ZNF746 GAMT PCNA
PNRC2 BTBD1 RNVU1-15 RBM42 WNK1 MMACHC MRPL3 CADM2 D2HGDH YPEL2 CCDC191 APH1A KRAS ZKSCAN5 UCKL1 TTC27 TBL2 MTERF4 MAN2C1 FANCB PTPN11 SIK3 ENSG00000181135 C10orf88B DHDDS
BAX NDUFB9 ENSG00000279865 THOC3 ZNF175 SH3GLB1 ATXN7L2 ANTKMT DCTN1 TSC1 APOBEC3B FAM3C ERBIN ZNF20 AFG3L1P ZNF79 SENP3 AC005229.4 ENSG00000167807 DUS1L ENSG00000259467 MAFG TRMT10A CCDC127 ZNF556
SAR1B MRPS2 C17orf75 NFKBIL1 FAM50A ZNF675 AHCY WDR45 SLC25A6 CSAG1 FBXO32 ENSG00000276087 TUBGCP5 ZC3H10 PCNX3 ZFAND6 THAP10 CORO1A VCPKMT WDR48 FOXRED2 RTKN2 GMPR2 DCTN5 POT1
COL27A1 TRMT10C CCT4 AIP NAA25 PFDN2 LIPT2-AS1 GDPGP1 ZSWIM9 TBC1D2B CCDC106 ALG10B ENSG00000264187 TM2D1 NR5A1 ZDHHC5 MOV10 USP24 MIR4258 CORO7 NECAP2 IFIH1 RBL1 ENDOD1 MRPL24
ZNF138 PROCA1 SRXN1 ADAR RAD54L NYAP1 U47924.2 ATAD5 RLF LOH12CR2 LRRD1 ZNF518A MED9 PGS1 DDX19A SLC38A9 ENSG00000238287 ENSG00000272282 ENSG00000236519 AL031665.2 ERFE TP53RK AC137630.3 NKAPP1 ENSG00000263809
ENSG00000262633 RNU6-92P SYPL1 ATG101 BOD1 ATP5F1C LOC124900399 GIPC2 ATP5MJ INTS7 PDXP ENSG00000281010 STN1 DNMT3B KBTBD2 AFF1 PIK3CD AC106028.2 AC135048.3 ENSG00000215067 ARHGAP29 WDR18 MED24 OMA1 NOL8
CFAP97 UBFD1 WDR76 NDUFAF1 ATP6V0B TESC NPHP1 TSSC4 LAMTOR3 ZBTB6 KMT2A PHF1 NUB1 TRIT1 MRM3 BRF2 GOLGA3 PNPLA6 DAZAP2 ZNF277 ZNF529 ZNF252P-AS1 METTL4 ST13 IPO9-AS1
MRPS14 CKAP2-DT ALMS1 CLTC LPGAT1 NOB1 RMP24 EIF3F GCAT PSMB7 SNRPA1 EXT1 CCDC142 MINDY2 RECQL5 PSMA1 RNF10 ACLY CDCA7 UBALD2 CLPTM1 MZT1 SPTY2D1 SPSB3 FIZ1
VTA1 ALG8 MADD ARF5 SS18L1 SF1 ENSG00000272410 SLC38A12 ENSG00000228327 TPH2 LMO4 ANKEF1 MIRLET7I LINC00620 PMPCB PELI2 STX8 SPRYD4 WASHC2C NAGPA ZNF526 RHBDF1 DPY19L3 MBD3 CMC4
DNTTIP2 CDK10 ANAPC11 SLC5A6 ITSN2 RBM48 ROGDI PDSS2 ALDH6A1 MPC1 CBLL1 ENSG00000254732 LOC730668 PASK EMC1 LOC124904917 IKZF4 SSNA1 ENSG00000273047 ADNP2 TNKS METTL9 CFAP54 CATSPERG MYLIP
C1orf122 LINC01128 SLC2A9 ZBTB9 CD300LG GANC PECR PSMA2 THOP1 RP9P AL008635.1 ZBED11 TTC5 TTLL11 TSPAN14 MRTO4 NUBP2 ARID1A TKFC H1-4 SLC35F5 MIR6853 OAT ZNF561 LOC124900339
CYREN NCAPH LINC01431 WRAP53 RRP1 SNHG3 KIF9 DHCR24 RRP9 ENSG00000280440 PRELID3A MADCAM1 CEP72 ENSG00000260170 MIS12 NPHP3 UBE2V2 KIF4A PHAF1 AC009961.1 NXT1 ARHGEF7 RCBTB1 TRAF6 MRPL18
UNG ABCB8 PIM3 IRF9 LOC124902769 SCOC PCGF3 HGD CCDC38 DPH6-DT APOC2 THNSL1 MRPL12 AKAP12 FOXN2 KCNC3 FAM86JP PIK3CB SPEF1 INO80B ENSG00000223508 FOSB ENSG00000261067 MARS2 TATDN1
CCNH SLC12A7 GPRC5B FLCN MYG1 CGGBP1 UBTF HDDC3 INPP5E ENSG00000206145 AL591845.1 RARS1 RGS9 PDE6D MIOS BCAR1 MSX1 TPTEP1 MCTS2 MAPKAP1 TAPT1-AS1 NUTF2 REPS1 BRD8 DBI
SNRNP200 MRPL30 SERF2 NELFE DECR2 POLR2J3-UPK3BL2 WHAMM DCLRE1C MPV17L SEC11A PIF1 AC008440.3 MIR6862-2 KLF7 MCOLN1 ENSG00000237436 LINC00853 LMLN ZNF19 CEP152 FBXO33 YPEL3 GNAT1 UQCRB-AS1 ZDHHC3
NAPA ARHGEF12 ENSG00000280277 ENSG00000251357 ATP7B RCN2 MIR3188 RNU5A-1 OSGEP MIB1 SNX17 DEPDC1B ENSG00000227790 RNF7 ENSG00000272104 CCDC117 POLR2J4 RPS28 CD274 DMTN GARS1 COMMD10 KANK1 NDUFC2 ZNF747-DT
NDUFA3 CENPC TAFA2 HNRNPH2 GOLGA8B E2F7 GAL BPHL ENSG00000224916 STXBP1 RRP7BP C1orf35 TOR2A FBXO31 DNAJC30 ENSG00000283563 IQCK FAM217B RCCD1 SNHG17 WDR4 BCL2L2-PABPN1 CPEB1 COQ5 RHOB
AMDHD2 MOB1A SCARNA16 MGAT1 MKKS PIK3R4 NPRL3 KIF5B TM9SF2 C1orf50 NARS2 ENGASE AMBP ENSG00000196951 SLC25A32 ENSG00000269403 LOC101929270 RRAGC EMG1 ENSG00000269590 SART3 HMGB1 HELQ PRR3 RMND1
RNF187 MRPL21 CARS2 TRMT2A MTRR ZNF316 ENSG00000223398 SPEN-AS1 COX16 LOC127814295 TNFRSF10B ATP2B1-AS1 MXD3 PKP4 SKIC2 ZNF256 TVP23B MAP3K7 VPS51 RUSF1-DT GCDH SNRPD3 ENSG00000268744 PPP6R1 SNORD54
SCGB1C1 SNAPC3 TMEM267 RAB28 GAA HPS3 ZBED8L RERE FBXO28 ZNHIT2 STAG1-DT TCHP AL358473.1 MARCHF8 MMUT ENSG00000245910 MTA2 API5 SEM1 P4HB PMS2P4 ICMT DCAKD TMEM168 PTPN18
RRM1 LEO1 ENSG00000236617 PSMD1 DCBLD1 CCND1 PCK1 PHF5A PABIR2 METTL2B INTS15 IFT56 UTRN USE1 MRPS18C SUCLG1 MOCS3 TOP3A USP40 ENSG00000271991 TULP4 NCAPG2 NSL1 POLR2D RTN4R
KLHL20 AC004908.2 C6orf89 RAD54B ENSG00000280671 CCDC22 ENSG00000253390 LOC101929566 VDAC2 OSGIN1 NSRP1 MRPL32 TIGD5 ZNF562 PDHB MED4 FAAP100 TIPARP SACK1D ARPC5L AURKB TTC14 KAT6B EDF1 STX4
CYP46A1 U2AF2 ZNRD2 CCDC174 SRARP DCP1A ENSG00000255292 POLR3E CADM1 NADK2 ZBTB35 TNIP2 CBY1 RGS5 JUND NACC2 AURKC PCYT1A MFN2 PARP16 PRMT3 VWA8 DLEU2 ENSG00000263063 KLHDC4
COMMD4 ARFGAP3 IDH3A HELZ ADGRL1-AS1 ITPR2 ADAMTS4 SPATA20 BRIX1 U2SURP ANGEL2 STPG1 ST7-OT4 TWNK EIF4A2 PRR11 YY1AP1 UNC79 FCHO2 DNAJC9-AS1 ENSG00000276805 KDM3A NEK1 ACTL6A HSP90B1
RBBP4 RAP2C HIST1H3B AC242426.2 ZNF614 PPIE LAMTOR1 MAPK8 SKA3 PTPRA FCF1 KLHL18 LTV1 DPP9 SMYD4 DLGAP4-AS1 FAF1 MAGEB2 DENR OSBP2 HEATR5A-DT POU2AF3 CCNG1 PXK ARHGDIA
RBMX METTL25 PDCD6IPP2 AC137590.2 BRAP CKB ZNF101 MIS18A NDUFV2 ENSG00000267334 ENSG00000255663 OAZ3 LETM1 E4F1 ADAM11 TET2 PSCA VEGFA BAG6 CC2D2B TPI1 TOB1 RNF213-AS1 FDXACB1 SLC30A9
CDK11A LAMP1 SERINC3 ATXN2 TEC KHDC4 TOMM40 LMNA PPP1R11 POM121C SYNJ1 ZNF696 TRUB2 ENSG00000254692 UBN1 SLC25A15 ZSCAN21 TFE3 ATL1 BET1 TRIP4 TUBG1 MIMS1 EXOC5 BRCA1
RPL32P27 AC067750.1 SLC35F3 MARCHF5 LTO1 GPN1 AC005523.1 ZCWPW2 LOC100130612 SEMA4B STXBP4 FAHD1 TBC1D13 DHX15 ENSG00000198948 NAT10 PCBP2 ICE1 ASPSCR1 NUP42 UBE2E3 TMEM169 ENSG00000267321 RSRC2 DZIP3
UCHL5 KHNYN ENSG00000236021 PSMB6 AC245052.1 EIF4EBP2 NOM1 ALKBH6 ENSG00000230337 MAZ ENSG00000256646 ENSG00000144455 MTCH1 THOC6 SDHAF2 ENSG00000258674 SIKE1 CDYL LUCAT1 PLAA ENSG00000261202 MIR3678 GLIS2 WASHC4 SPEN
EAF1 DVL2 KIF14 VILL SNX18 LOC105370947 TGIF2 TNPO2 RDH11 FAM161B UBE4B SNX8 PURG PRCC ENSG00000224505 UBOX5 RNF121 VAMP8 DOCK4 POLG PTPN21 LOC105371430 HCCS PARP12 TMEM126A
AC135050.5 PTAR1 IQCC BUD13 ZMYND11 ENSG00000280987 RAB24 BBIP1 MAD2L1 ATP6V1E1 MRPL42 SLX9 LMAN2 RPL38 TECPR2 GIT2 SLMAP FKBPL UQCC2 MRPL35 PTPN9 TRAPPC6A OSBPL9 PAFAH2 ENSG00000231304
RUSC1 TRAPPC6B NOP56 USP48 ATF2 DNAAF11 CCDC159 GATAD1 KATNIP BLOC1S5 AP4B1 BCAS4 ENSG00000261761 FOXN4 MIS18BP1 PNP ENSG00000258568 VPS50 LRG1 CRELD1 VWA7 ATXN2L SLC35E2B PPIP5K2 SF3B2
KCTD7 ATP2A2 LACTB KIF1B CDKL3 ZSCAN16 CCDC18 LOC124901355 ACOX3 ENSG00000166848 ENSG00000282682 GLRX5 IPPK RILP RFX3 LLPH-DT HAUS3 SELENOH AP001062.2 SELENOO ASGR1 ZIC2 CDK4 PPP1CC OSCAR
TDG CHCHD3 ADH5 DEF6 SUPT5H AL023803.3 AP1G1 RBBP5 MTG1 DNAAF10 GAR1 MAPK8IP3 TMEM147-AS1 SLC25A12 CRY1 ACVR1 KRT18 YPEL3-DT POLRMT SAMM50 FKBP10 CNIH3 AC112220.2 FKBP1B UQCRB
SEC61G-DT TSLIG1 NRAV TMEM175 NPHP3-AS1 IL17D ENSG00000247324 SF3B5 LOC105369728 SMTN ABTB1 C10orf143 RPL34-DT TTC28-AS1 ANKLE2 LRRC24 ARID4A CANT1 MGAT5 WDR11 ENSG00000255508 MLLT1 ZNF837 CNOT8 TTI1
ZNHIT3 PLIN5 MKS1 NKILA ZDHHC17 RPUSD1 TRCR1 POLR3D ZDHHC12 CIP2A AC010654.1 FAHD2A ENSG00000256591 TMEM217 ZNF551 EIF2S1 CFAP99 AC016773.1 ZNF592 ENSG00000250061 ROR2 DAP3 ZNF692-DT DGCR8 ENSG00000262660
USP5 COG7 CTNNA1 AC017083.1 KCNC4 NDUFC2-KCTD14 CFL1 AZI2 TAB1 CDC23 PSMA3 YARS2 OGDHL GPHRB LOC100505942 MPHOSPH9 NIT2 TMEM184C MED31 POP5 EGR1 SAP30-DT FMNL3 KIF2C RBM25
RPS3 MTMR14 ABHD5 PEMT ANAPC1 ENSG00000272081 OXLD1 SDHAF1 JMJD8 ENSG00000270299 KLHDC10 DUS4L COMMD3-BMI1 MIEN1 FRA10AC1 DCAF16 COLCA1 ZNF134 MICU2 ATF7IP2 HSPA5 ZFP36 TESK2 METTL2A BCAP29
AL138831.2 FGFR3 MFSD8 PTPRJ STARD10 CGRRF1 MIR17HG CUTA CLSPN SNX30-DT MYNN TRA2A EHD1 SNTB2 SH3BP5 FBXO5 NUCKS1 WBP1 NMD3 DNAJC25-GNG10 PDCD7 ZNF721 TMEM129 HPS5 ZGRF1
SLC25A5-AS1 WSB1 C9orf40 AC069213.1 LAMA5 GET4 CNOT6L COP1 ENSG00000261717 LOC100507250 BBLN KAT5 DDX39B-AS1 PHB1 CENPBD1P P2RX5 CHFR WDR81 HNRNPD ANKRD27 RFC4 RWDD2A PGP GART TMEM18
UBR3 PHKA2 ZNF268 AL355297.2 TPP2 POR PPP4R1 ENSG00000152926 XPO1 STX12 ZNF572 SNORD13 TMEM68 PRPF40A PINX1 PRR5 HUS1 ZNF749 RSL1D1 NOP58 PLGRKT ENSG00000267322 ENSG00000213228 NUP205 MOV10L1
ENSG00000251151 SERPINB9 DHX35 ENSG00000141979 RNVU1-6 ASB16-AS1 URB2 ADAT1 STRADB RNF157-AS1 CFAP52 TACC3 CRLS1 AP000769.2 ANKRD17-DT RANBP1 FOXJ1 EFNA4 LOC100131041 ILF2 OIP5-AS1 PRKAB2 ECPAS MLLT10 MRPS34
CRYZL1 CCT7 PTMA ZNF669 RAD51-AS1 HDGF CDT1 DALRD3 AL732314.6 RAB17 PARD6A SCN8A SYNRG ENSG00000267340 FZD5 PGM3 COX7B DCTN4 RNF139-DT CSNK2A2 DIDO1 ENSG00000275646 NDUFAF6 SNRPF-DT TRIM23
LCMT1-AS1 SLC15A4 IRAG1-AS1 ZNF850-DT MEA1 ENSG00000279886 HAX1 CWC15 BMP1 SERGEF CCDC43 AKIRIN2 TRIP13 CASKIN2 ECD DHRS1 ENSG00000251161 LSM10 NCAPD2 TACO1 ARFGAP1 SF3B4 ROM1 CCDC146 SRRM2
FKBP3 MSL3 ENSG00000248101 MIR6790 NCKIPSD TEX261 YWHAE DCAF15 ENSG00000272869 RAVER1 AAGAB CCT2 ANKMY1 UNKL MRPL2 AL133346.1 RPL6 LRRC42 ZNF2 GPT2 PLA2G15 LIMK2 FEM1A MIR142HG EXOC8
NLRC4 DMAP1 SEMA3B PELO-AS1 SMARCAD1 AMIGO2 SLC30A6 PIK3R3 ZNF234 NOP14 NUCLEOLIN VPS4A RPL24 ENSG00000277602 SLC9A6 PPFIA1 YIPF7 KAZALD1 KLF16 MRPL28 FBXW2 SRGAP1 PSMB3 MNT MZT2A
AC079305.1 MTRFR MCM9 CNTD1 AC009133.4 SCRIB RAB22A ENSG00000258881 DDX51 MYO9B NDUFS7 WDR5 ATXN3 SNX13 HAPSTR1 ZNF408 PRPF40B DAP ENSG00000115239 RPL26L1-AS1 RPN1 DHX38 TMEM167B MED8 DUSP6
ZSCAN12 RNF103-CHMP3 TSEN15 PIMREG FMC1 SLC2A8 CD2BP2 EMG1-1 ACY1 PPP1R3G TBC1D8 TCEA2 RND2 BTBD7 AC008764.6 TMEM191A DYNC1LI2 ZNF16 SNHG5 YPEL1 PYCR3 SPACA9 RAMP1 ALDH7A1 SNX25
ID2-AS1 DMXL1 CHCHD1 VPS13B INTS6L AC004825.2 STK11IP MTRES1 AC034102.6 CACTIN PRKRA UBE2J2 SPRTN CBFB USP34-DT ENSG00000228274 COG8 CFAP263 RSAD1 RN7SL444P GUSBP2 CTSZ TUBGCP4 TSN CNOT10
ADGRF3 RAF1 LCLAT1 SOCS3 WDR73 GOLT1B OGDH BUD13-DT SMIM1 UFD1 MIR22HG PRCP CTU2 WIPI1 ENSG00000223734 POC1B-GALNT4 EPS15 TIMM29 SNRPB CDC6 TBCD AJUBA RPS14 GCC2-AS1 REST
SNORD42B ZMYND19 PIN1-DT STAM-DT ZNF319 ENSG00000267475 CDYL-AS1 C6orf52 FAAP24 FCGRT LRR1 GTPBP8 RNF8 WTAP CCDC77 ENSG00000269646 RAB18 WRNIP1 TMEM272 UBE4A LINC01569 KAT8 CHID1 STC2 ZNF195
EIF1B C1orf174 ENSG00000260874 KDELR1 ELK4 SIX4 RMDN3 MRM1 GDE1 SPAG5 RAB4A-AS1 ENSG00000262481 NLGN2 ZSWIM8 ATG4B LINC00200 ENSG00000248275 LINC00479 ERCC3 BORCS7 CROCCP2 ZNF414 SESN1 DYNC2LI1 SNHG32
ZNF581 USP39 APMAP TRAPPC4 METTL23 HS3ST5 MYH9 C17orf100 TAP2 KCTD2 ANKRD13B NCSTN CCP110 UQCC4 H2AC7 ZNF571-AS1 AC004839.2 WHR1 ENSG00000223725 DCDC2 WDR43 AGK ENSG00000279306 ISY1 LRSAM1
VGF CTSV FRAT1 CD276 CHMP4A WDR25 NBR1 CLSTN1 GCFC2 INO80C VIRMA DPH2 USB1 TAF9 CANX SCRT1 REXO5 EXOSC1 NOP16 ENSG00000282827 PTCD3 HOXC10 TAPT1 GLA PPP4C
RPS19 TPT1 PDZD7 MIR3189 AC243571.2 PIWIL4 SLC35A5 ZNF367 TTK MOSMO BSDC1 RANBP3 TIAL1 ITFG2-AS1 IGF2R FANCA SEC61A2 RPS24 PHKB RASAL2 MROH8 PSMD4 ICMT-DT ENSG00000197912 E2F2
RIN1 ZNF606-AS1 ELOA-AS1 ZNF598 ABT1 SUPT4H1 AMBRA1 LDLR USP8 ZC2HC1C CSNK2B ENSG00000273154 CCT3 INKA1 SPECC1-DT ZNF430 VSIG10 ZCCHC14 LMNB1 SNORD27 LMNB1-DT CEBPA MAX ENSG00000237945 TRIP11
HARS2 CLU FRG1 SCTR-AS1 LARP7 MOSPD2 RAPGEF3 PPIH ENSG00000269026 XNDC1N CENPP DIABLO CHAF1A ENSG00000064489 ARRDC1-AS1 FANCG TXNL4B TCF3 CCL20 ENSG00000267676 UBA52 UROS POFUT2 METRN BNIP3L
ENSG00000272853 CDC25B CSKMT NECTIN1 HTT-AS PSMC3 TAF11 SLC35B4 TGFBR3 TLN2 LAPTM4A FAM222A CASP3 ARID4B RUVBL2 ING5 ENSG00000280607 C16orf95-DT ZNF695 ENSG00000196096 MRPS27 MCL1 PSMC2 MRPL55 GTF2H1
ANKRD46 COPS9 CENPF TMEM230 AP000936.1 SIK2 CARF TAF5L DNAJB1 PRKAG2 USP42 ATR RPS2 SH2B3 AL137802.2 RDX TOR1A OTUD6B-AS1 MIR4434 RPSAP31 MINCR YTHDF2 CYP20A1 VANGL2 RPL10A
TMEM258 CNOT6 PSME2 GADD45GIP1 AL359710.1 DDX47 MRE11 COX11 CHTF18 RNASEK FAM222B ENSG00000260778 KIAA1671 AC012313.9 PUS1 BOD1L1 PDCL3 THAP7-AS1 VPS52 DNER DNMBP MSL3P1 USPL1 ENSG00000269038 LAMTOR2
ATPSCKMT LENG8-AS1 AC002310.2 MDC1 FDFT1 ZNF394 RRP7A MTMR1 SERTAD1 ZC3H7A PRPF38A ENSG00000257327 RPL3 CEP68 ISY1-RAB43 POC5 SLC39A3 PLOD2 LGR5 NOL10 UQCRH SLC25A4 PDIK1L RGS9BP MANEAL
